regulation of lipid metabolic process
Candida albicans SC5314, Gene Ontology annotations

Any process that modulates the frequency, rate or extent of the chemical reactions and pathways involving lipids.

Identifier: GO:0019216
Synonyms: regulation of lipid metabolism
Parent terms: is a regulation of primary metabolic process
Regulates: regulates lipid metabolic process
Child terms with annotated genes: regulation of fatty acid metabolic process (2); regulation of steroid metabolic process (1); regulation of isoprenoid metabolic process (2); negative regulation of lipid metabolic process (3); positive regulation of lipid metabolic process (2); regulation of lipid biosynthetic process (4); regulation of lipid catabolic process (1); regulation of phospholipid metabolic process (3)
Aspect: biological process
Evidence codes: IBA biological aspect of ancestor

Genes annotated directly (1):
- CAALFM_C303270WA (uncharacterized protein): involved in, IBA

Further genes annotated to more specific terms (9):
- SIT4 (type 2A-related serine/threonine-protein phosphatase)
- CAALFM_C601470WA (uncharacterized protein)
- SUR7 (Sur7p)
- CAS5 (Cas5p)
- VAC7 (Vac7p)
- TUP1 (chromatin-silencing transcriptional regulator)
- NRG1 (Nrg1p)
- NCE102 (Nce102p)
- PDK2 (protein kinase)
